GOBP_DETECTION_OF_MECHANICAL_STIMULUS_INVOLVED_IN_SENSORY_PERCEPTION_OF_PAIN
Mus musculus, MSigDB 2026.2.Mm, GO biological process

detection of mechanical stimulus involved in sensory perception of pain

Exact source: GO:0050966

Members (23):
Asic3, Bace1, Cacnb3, Chrna5, Cxcl12, Cxcr4, Fyn, Grin2b, Grm8, Htr2a, Htr7, Il18, Itga2, Kcna1, Ntrk1, Pawr, Phf24, Scn11a, Scn1a, Tlr4, Tmem120a, Tnf, Trpa1
